Organism: Canis lupus familiaris
Source: Gene Ontology annotations
Aspect: biological process
Evidence codes: IEA electronic annotation

Genes annotated directly: involved in, IEA (7):
FURIN, HMGB1, P4HB, SMPD1, TMPRSS2, TMPRSS4, TRIM11

GO term: positive regulation of viral entry into host cell
Any process that activates or increases the frequency, rate or extent of the introduction of viral entry into the host cell.
Identifier: GO:0046598
Synonyms: positive regulation of viral penetration into host cell
Parent terms: is a regulation of viral entry into host cell; is a positive regulation by symbiont of entry into host; is a positive regulation of viral life cycle
Regulates: positively regulates symbiont entry into host cell
